ICD10:D824
Homo sapiens, DISEASES (Jensen lab), knowledge channel; confidence from 1 to 5

Genes annotated directly (2):
- ZNF341 (zinc finger protein 341): confidence 5, MedlinePlus
- STAT3 (signal transducer and activator of transcription 3): confidence 5, MedlinePlus
